decreased rate of mitotic metaphase chromosome recapture
Schizosaccharomyces pombe, PomBase single-locus phenotype annotations

A cellular process phenotype observed in the vegetative growth phase of the life cycle in which the rate, or speed, of mitotic metaphase chromosome recapture is decreased.

Identifier: FYPO:0006041
Synonyms: decreased rate of chromosome recapture during mitosis; decreased rate of chromosome recapture during mitotic metaphase; decreased rate of kinetochore retrieval in mitotic metaphase; decreased rate of mitotic kinetochore retrieval; decreased rate of mitotic metaphase chromosome recapture during vegetative growth; decreased rate of mitotic metaphase chromosome retrieval to the spindle pole body
Parent terms: is a abnormal mitotic metaphase chromosome recapture

Genes whose perturbation gives this phenotype (2):
- klp5 (kinesin-8 family plus-end directed microtubule motor Klp5): klp5delta (deletion, microscopy) PMID:27146110
- klp6 (kinesin-8 family plus-end directed microtubule motor Klp6): klp6delta (deletion, microscopy) PMID:27146110
